Set: Abnormal Respiratory Quotient MP:0004129
Species: Mus musculus
Database: Enrichr library MGI Mammalian Phenotype Level 4 2024
Set type: genes associated with a phenotype
Resource: http://www.informatics.jax.org/

Genes (10):
Agtr2, Brd2, Cav1, Cyb561, Dcaf11, Lpin1, Mc3r, Optn, Pask, Pnpla2
